negative regulation of glial cell proliferation
Canis lupus familiaris, Gene Ontology annotations

Any process that stops or decreases the rate or extent of glial cell proliferation.

Identifier: GO:0060253
Parent terms: is a negative regulation of cell population proliferation; is a negative regulation of gliogenesis; is a regulation of glial cell proliferation
Regulates: negatively regulates glial cell proliferation
Aspect: biological process
Evidence codes: IEA electronic annotation

Genes annotated directly (2):
- SOX11 (SRY-box transcription factor 11): involved in, IEA
- NOTCH1 (notch receptor 1): involved in, IEA
